Relations of Homo sapiens MIR223 in curated interaction databases, through Pathway Commons

MIR223 interacts with YTHDC1 (BioGRID) [PMID 34048709].